Organism: Mus musculus
Source: Mouse Genome Informatics, Mammalian Phenotype annotations of single-gene genotypes

Genes whose perturbation gives this phenotype (127):
- Abcc4 (ATP-binding cassette, sub-family C member 4): Abcc4<tm1Kruh>/Abcc4<tm1Kruh> PMID:17210706
- Ace2 (angiotensin converting enzyme 2): Ace2<em#Yngh>/Y PMID:25448263; Ace2<em1Cya>/Y PMID:33097186
- Adam17 (a disintegrin and metallopeptidase domain 17): Adam17<tm1.1Srj>/Adam17<tm1.1Srj> PMID:20603312; Adam17<m1Btlr>/Adam17<m1Btlr> PMID:21041656
- Adamdec1 (ADAM-like, decysin 1): Adamdec1<tm1Dgen>/Adamdec1<tm1Dgen> PMID:27226416; Adamdec1<tm1Dgen>/Adamdec1<+> PMID:27226416
- Adamts18 (ADAM metallopeptidase with thrombospondin type 1 motif 18): Adamts18<tm1.1Wzha>/Adamts18<tm1.1Wzha> PMID:28145888
- Agr2 (anterior gradient 2): Agr2<tm1.2Erle>/Agr2<tm1.2Erle> PMID:19359471
- Akr1b8 (aldo-keto reductase family 1, member B8): Akr1b8<tm1Dgen>/Akr1b8<tm1Dgen> PMID:25538260
- Anxa1 (annexin A1): Anxa1<tm1Rjf>/Anxa1<tm1Rjf> PMID:18802107
- Apoa4 (apolipoprotein A-IV): Apoa4<tm1Bres>/Apoa4<tm1Bres> PMID:15254593
- Aqp3 (aquaporin 3): Aqp3<m1Btlr>/Aqp3<m1Btlr>
- Arhgap17 (Rho GTPase activating protein 17): Arhgap17<Gt(RRN062)Byg>/Arhgap17<Gt(RRN062)Byg> PMID:27229483
- Atg16l1 (autophagy related 16 like 1): Atg16l1<tm1Aki>/Atg16l1<tm1Aki> PMID:18849965
- B3gnt6 (UDP-GlcNAc:betaGal beta-1,3-N-acetylglucosaminyltransferase 6): B3gnt6<tm1Lx>/B3gnt6<tm1Lx> PMID:17517967
- Bpi (bactericidal permeablility increasing protein): Bpi<tm1.1Buls>/Bpi<tm1.1Buls> PMID:38457343
- Btk (Bruton agammaglobulinemia tyrosine kinase): Btk<xid>/Btk<xid> PMID:15117762
- Camk2g (calcium/calmodulin-dependent protein kinase II gamma): Camk2g<tm1.1Irt>/Camk2g<tm1.1Irt> PMID:28319059
- Ccl28 (C-C motif chemokine ligand 28): Ccl28<tm1Takna>/Ccl28<tm1Takna> PMID:29237777
- Ccr2 (C-C motif chemokine receptor 2): Ccr2<tm1Mae>/Ccr2<tm1Mae> PMID:10843684
- Cdh17 (cadherin 17): Cdh17<M1Btlr>/Cdh17<M1Btlr>
- Clcnka (chloride channel, voltage-sensitive Ka): Clcnka<m1Btlr>/Clcnka<m1Btlr>
- Col3a1 (collagen, type III, alpha 1): Col3a1<m1Btlr>/Col3a1<m1Btlr>
- Cuedc2 (CUE domain containing 2): Cuedc2<tm1Qxia>/Cuedc2<tm1Qxia> PMID:24882011
- Cyld (CYLD lysine 63 deubiquitinase): Cyld<tm1Lex>/Cyld<tm1Lex> PMID:17053834
- Dmbt1 (deleted in malignant brain tumors 1): Dmbt1<tm1Janm>/Dmbt1<tm1Janm> PMID:17983803
- Dnajc3 (DnaJ heat shock protein family (Hsp40) member C3): Dnajc3<m1Btlr>/Dnajc3<m1Btlr>
- Dsg2 (desmoglein 2): Dsg2<m1Btlr>/Dsg2<m1Btlr>; Dsg2<m2Btlr>/Dsg2<m2Btlr>; Dsg2<m3Btlr>/Dsg2<m3Btlr>
- Entpd8 (ectonucleoside triphosphate diphosphohydrolase 8): Entpd8<tm1Ktak>/Entpd8<tm1Ktak> PMID:34548395
- Ereg (epiregulin): Ereg<tm1Dwt>/Ereg<tm1Dwt> PMID:15456865
- Ern2 (endoplasmic reticulum to nucleus signalling 2): Ern2<tm1Dron>/Ern2<tm1Dron> PMID:11238559; Ern2<m1Btlr>/Ern2<m1Btlr>; Ern2<M2Btlr>/Ern2<M2Btlr>; 1 more
- Fam3d (FAM3 metabolism regulating signaling molecule D): Fam3d<em1Wko>/Fam3d<em1Wko> PMID:33219235
- Fem1a (fem 1 homolog a): Fem1a<tm1Seno>/Fem1a<tm1Seno> PMID:26439841
- Ffar2 (free fatty acid receptor 2): Ffar2<tm1Dgen>/Ffar2<tm1Dgen> PMID:19865172
- Fhip2b (FHF complex subunit HOOK interacting protein 2B): Fhip2b<em1Wwan>/Fhip2b<em1Wwan> PMID:31862898
- Fndc4 (fibronectin type III domain containing 4): Fndc4<tm1.1Mabo>/Fndc4<tm1.1Mabo> PMID:27066907
- Gatm (glycine amidinotransferase (L-arginine:glycine amidinotransferase)): Gatm<em1Btlr>/Gatm<em1Btlr> PMID:28137860; Gatm<em1Btlr>/Gatm<m1Btlr> PMID:28137860; Gatm<m1Btlr>/Gatm<m1Btlr> PMID:28137860; 1 more
- Gcnt3 (glucosaminyl (N-acetyl) transferase 3, mucin type): Gcnt3<tm1.1Jxm>/Gcnt3<tm1.1Jxm> PMID:19349303
- Gpa33 (glycoprotein A33 transmembrane): Gpa33<tm1Jkhh>/Gpa33<tm1Jkhh> PMID:26035389; Gpa33<tm1Jkhh>/Gpa33<tm1Jkhh> PMID:19856415
- Gpr15 (G protein-coupled receptor 15): Gpr15<tm1.1Litt>/Gpr15<tm1.1Litt> PMID:23661644
- Gpr35 (G protein-coupled receptor 35): Gpr35<em1Niess>/Gpr35<em1Niess> PMID:32755573
- Hoxa11os (homeobox A11, opposite strand): Hoxa11os<em1Kaf>/Hoxa11os<em1Kaf> PMID:37494932
- Il10 (interleukin 10): Il10<tm1Cgn>/Il10<tm1Cgn> PMID:19941312
- Il10ra (interleukin 10 receptor, alpha): Il10ra<tm1.2Jack>/Il10ra<tm1.2Jack> PMID:19941312
- Il17a (interleukin 17A): Il17a<tm1Cdon>/Il17a<tm1Cdon> PMID:18411338
- Il17b (interleukin 17B): Il17b<Gt(371C12)Cmhd>/Il17b<Gt(371C12)Cmhd> PMID:25888259; Il17b<em1Cya>/Il17b<em1Cya> PMID:36814913
- Il17re (interleukin 17 receptor E): Il17re<tm1Lex>/Il17re<tm1Lex> PMID:21993848
- Il18 (interleukin 18): Il18<tm1Aki>/Il18<tm1Aki> PMID:21565393
- Il19 (interleukin 19): Il19<tm2Vlcg>/Il19<tm2Vlcg> PMID:25794104
- Il22 (interleukin 22): Il22<tm1Flv>/Il22<tm1Flv> PMID:23075849
- Il23a (interleukin 23, alpha subunit p19): Il23a<tm1Gdy>/Il23a<tm1Gdy> PMID:16920909; Il23a<tm1Gdy>/Il23a<+> PMID:16920909
- Il33 (interleukin 33): Il33<tm1Snak>/Il33<tm1Snak> PMID:20937871
- Il6 (interleukin 6): Il6<tm1Kopf>/Il6<tm1Kopf> PMID:12219085
- Il6st (interleukin 6 signal transducer): Il6st<tm1Ard>/Il6st<tm1Ard> PMID:12219085
- Inava (innate immunity activator): Inava<tm1.1Itl>/Inava<tm1.1Itl> PMID:29420262
- Insr (insulin receptor): Insr<m1Btlr>/Insr<m1Btlr>
- Klf5 (Kruppel-like transcription factor 5): Klf5<M1Btlr>/Klf5<M1Btlr>
- Lncucc1: Lncucc1<em1Bwu>/Lncucc1<em1Bwu> PMID:33055157
- Lrba (LPS-responsive beige-like anchor): Lrba<m1Btlr>/Lrba<m1Btlr> PMID:31097594; Lrba<m2Btlr>/Lrba<m2Btlr> PMID:31097594; Lrba<em1Btlr>/Lrba<em1Btlr> PMID:31097594; 2 more
- Lypd8 (LY6/PLAUR domain containing 8): Lypd8<tm2Ktak>/Lypd8<tm2Ktak> PMID:27027293
- Mbtps1 (membrane-bound transcription factor peptidase, site 1): Mbtps1<wrt>/Mbtps1<wrt> PMID:19202076
- Mep1a (meprin 1 alpha): Mep1a<tm1Bond>/Mep1a<tm1Bond> PMID:19262505
- Mir139 (microRNA 139): Mir139<em1Jwli>/Mir139<em1Jwli> PMID:26859226
- Mir497 (microRNA 497): Mir497<em1Hgyu>/Mir497<em1Hgyu> PMID:34775365
- Mirc32: Mirc32<tm1.2Jtm>/Mirc32<tm1.2Jtm> PMID:24855947
- Misp (mitotic spindle positioning): Misp<em2Nsas>/Misp<em2Nsas> PMID:36596561
- Mmp7 (matrix metallopeptidase 7): Mmp7<tm1Lmm>/Mmp7<tm1Lmm> PMID:17617617
- Mst1 (macrophage stimulating 1 (hepatocyte growth factor-like)): Mst1<tm1Jab>/Mst1<tm1Jab> PMID:9486989
- Muc13 (mucin 13, epithelial transmembrane): Muc13<tm1.1Mamg>/Muc13<tm1.1Mamg> PMID:21636645
- Muc2 (mucin 2): Muc2<wnn>/Muc2<wnn> PMID:18318598; Muc2<M1Btlr>/Muc2<M1Btlr>; Muc2<M1Btlr>/Muc2<+>; 4 more
- Myd88 (myeloid differentiation primary response gene 88): Myd88<tm1Aki>/Myd88<tm1Aki> PMID:20855887
- Myo1d (myosin ID): Myo1d<m1Btlr>/Myo1d<m1Btlr> PMID:30279225; Myo1d<m2Btlr>/Myo1d<m2Btlr> PMID:30279225; Myo1d<m3Btlr>/Myo1d<m3Btlr> PMID:30279225; 3 more
- Nek8 (NIMA (never in mitosis gene a)-related expressed kinase 8): Nek8<m1Btlr>/Nek8<m1Btlr>
- Nfe2l2 (nuclear factor, erythroid derived 2, like 2): Nfe2l2<tm1Mym>/Nfe2l2<tm1Mym> PMID:17178849
- Nfil3 (nuclear factor, interleukin 3, regulated): Nfil3<tm1.1Kubo>/Nfil3<tm1.1Kubo> PMID:21460847
- Nfkb1 (nuclear factor of kappa light polypeptide gene enhancer in B cells 1, p105): Nfkb1<M3Btlr>/Nfkb1<M3Btlr>
- Nfkbid (nuclear factor of kappa light polypeptide gene enhancer in B cells inhibitor, delta): Nfkbid<tm1Ktak>/Nfkbid<tm1Ktak> PMID:16413922
- Nlrp12 (NLR family, pyrin domain containing 12): Nlrp12<tm1Tdk>/Nlrp12<tm1Tdk> PMID:22094258
- Nlrp6 (NLR family, pyrin domain containing 6): Nlrp6<tm1Flv>/Nlrp6<tm1Flv> PMID:21565393; Nlrp6<tm1Macha>/Nlrp6<tm1Macha> PMID:21593405
- Nod2 (nucleotide-binding oligomerization domain containing 2): Nod2<tm1Mka>/Nod2<tm1Mka> PMID:15692052; Nod2<tm1Jhgt>/Nod2<tm1Jhgt> PMID:17565376
- Nos3 (nitric oxide synthase 3, endothelial cell): Nos3<m1Btlr>/Nos3<m1Btlr>; Nos3<M2Btlr>/Nos3<M2Btlr>
- Nr5a2 (nuclear receptor subfamily 5, group A, member 2): Nr5a2<tm1Auw>/Nr5a2<+> PMID:17670946
- Oca2 (oculocutaneous albinism II): Oca2<p-8Btlr>/Oca2<p-8Btlr>
- Pglyrp1 (peptidoglycan recognition protein 1): Pglyrp1<tm1Rdz>/Pglyrp1<tm1Rdz> PMID:20709292
- Pglyrp2 (peptidoglycan recognition protein 2): Pglyrp2<tm1Rdz>/Pglyrp2<tm1Rdz> PMID:20709292
- Pglyrp3 (peptidoglycan recognition protein 3): Pglyrp3<tm1Rdz>/Pglyrp3<tm1Rdz> PMID:20709292
- Pglyrp4 (peptidoglycan recognition protein 4): Pglyrp4<tm1Rdz>/Pglyrp4<tm1Rdz> PMID:20709292
- Pls1 (plastin 1 (I-isoform)): Pls1<tm1Fri>/Pls1<tm1Fri> PMID:19321664
- Prkcd (protein kinase C, delta): Prkcd<M1Btlr>/Prkcd<M1Btlr>; Prkcd<m2Btlr>/Prkcd<m2Btlr>
- Ptgs1 (prostaglandin-endoperoxide synthase 1): Ptgs1<tm1Unc>/Ptgs1<tm1Unc> PMID:10683376
- Ptgs2 (prostaglandin-endoperoxide synthase 2): Ptgs2<tm1Unc>/Ptgs2<tm1Unc> PMID:10683376; Ptgs2<tm1Unc>/Ptgs2<tm2.1Hahe> PMID:20061361
- Pycard (PYD and CARD domain containing): Pycard<tm1Flv>/Pycard<tm1Flv> PMID:21565393
- Rasa1 (RAS p21 protein activator 1): Rasa1<tm1Wid>/Rasa1<tm1Wid> PMID:22949508
- Retnlb (resistin like beta): Retnlb<tm1Mer>/Retnlb<tm1Mer> PMID:16815164
- Rigi (RNA sensor RIG-I): Rigi<tm1Zgwg>/Rigi<tm1Zgwg> PMID:17893708
- Rnase4 (ribonuclease, RNase A family 4): Rnase4<em1Zpxu>/Rnase4<em1Zpxu> PMID:38987259
- Rnf186 (ring finger protein 186): Rnf186<tm1Ktak>/Rnf186<tm1Ktak> PMID:27381925; Rnf186<em1Ktak>/Rnf186<em1Ktak> PMID:27381925
- Rnf20 (ring finger protein 20): Rnf20<Gt(RRJ249)Byg>/Rnf20<+> PMID:26854224
- Sigirr (single immunoglobulin and toll-interleukin 1 receptor (TIR) domain): Sigirr<tm1Mant>/Sigirr<tm1Mant> PMID:14993616
- Slc24a3 (solute carrier family 24 (sodium/potassium/calcium exchanger), member 3): Slc24a3<em#Ebje>/Slc24a3<em#Ebje> PMID:33807999
- Slc26a4 (solute carrier family 26, member 4): Slc26a4<m2Btlr>/Slc26a4<m2Btlr>
- Slc44a4 (solute carrier family 44, member 4): Slc44a4<tm1.2Said>/Slc44a4<tm1.2Said> PMID:38713615
- Slc5a2 (solute carrier family 5 (sodium/glucose cotransporter), member 2): Slc5a2<m2Btlr>/Slc5a2<m2Btlr>
- Slc9a8 (solute carrier family 9 (sodium/hydrogen exchanger), member 8): Slc9a8<m1Btlr>/Slc9a8<m1Btlr>
- Smcr8 (Smith-Magenis syndrome chromosome region, candidate 8 homolog (human)): Smcr8<em2Btlr>/Smcr8<em2Btlr> PMID:30442666; Smcr8<em1Btlr>/Smcr8<em1Btlr> PMID:30442666; Smcr8<m3Btlr>/Smcr8<m3Btlr> PMID:30442666; 3 more
- Spink7 (serine peptidase inhibitor, Kazal type 7 (putative)): Spink7<em1Cya>/Spink7<em1Cya> PMID:33722746
- Tbx21 (T-box 21): Tbx21<tm1Glm>/Tbx21<tm1Glm> PMID:17923086
- Tcf7l2 (transcription factor 7 like 2, T cell specific, HMG box): Tcf7l2<m1Btlr>/Tcf7l2<m1Btlr>
- Tff3 (trefoil factor 3, intestinal): Tff3<tm1Dkpy>/Tff3<tm1Dkpy> PMID:8824194
- Tg (thyroglobulin): Tg<m3Btlr>/Tg<m3Btlr>
- Tigar (Trp53 induced glycolysis regulatory phosphatase): Tigar<Gt(EUCE0047g05)Hmgu>/Tigar<Gt(EUCE0047g05)Hmgu> PMID:23726973
- Tktl1 (transketolase-like 1): Tktl1<tm1Arte>/Tktl1<tm1Arte> PMID:21233279
- Tlr2 (toll-like receptor 2): Tlr2<tm1Kir>/Tlr2<tm1Kir> PMID:20885960
- Tlr5 (toll-like receptor 5): Tlr5<tm1Flv>/Tlr5<tm1Flv> PMID:20203013
- Tlr9 (toll-like receptor 9): Tlr9<m6Btlr>/Tlr9<m6Btlr>
- Tmem258 (transmembrane protein 258): Tmem258<tm1.1(KOMP)Vlcg>/Tmem258<+> PMID:27974209
- Tnfaip3 (tumor necrosis factor, alpha-induced protein 3): Tnfaip3<tm3.1Ama>/Tnfaip3<tm3.1Ama> PMID:23602765; Tnfaip3<tm4.1Ama>/Tnfaip3<tm4.1Ama> PMID:23602765
- Tnfaip8 (tumor necrosis factor, alpha-induced protein 8): Tnfaip8<Gt(IST13629C1)Tigm>/Tnfaip8<Gt(IST13629C1)Tigm> PMID:25948814
- Tnfaip8l1 (tumor necrosis factor, alpha-induced protein 8-like 1): Tnfaip8l1<em1Huwa>/Tnfaip8l1<em1Huwa> PMID:37459052
- Tnip1 (TNFAIP3 interacting protein 1): Tnip1<m1Btlr>/Tnip1<m1Btlr>
- Trim58 (tripartite motif-containing 58): Trim58<tm2313.2Arte>/Trim58<tm2313.2Arte> PMID:31383741
- Trp53inp1 (transformation related protein 53 inducible nuclear protein 1): Trp53inp1<tm1Acar>/Trp53inp1<tm1Acar> PMID:17242209
- Trpv5 (transient receptor potential cation channel, subfamily V, member 5): Trpv5<m1Btlr>/Trpv5<m1Btlr>
- Tvp23b (trans-golgi network vesicle protein 23B): Tvp23b<m1Btlr>/Tvp23b<m1Btlr> PMID:37339972; Tvp23b<em3Eetr>/Tvp23b<em3Eetr> PMID:37339972
- Vdr (vitamin D (1,25-dihydroxyvitamin D3) receptor): Vdr<tm1Mbd>/Vdr<tm1Mbd> PMID:17962355
- Wdr41 (WD repeat domain 41): Wdr41<m1Btlr>/Wdr41<m1Btlr> PMID:30442666
- Yap1 (yes-associated protein 1): Yap1<M1Btlr>/Yap1<M1Btlr>
- Yipf6 (Yip1 domain family, member 6): Yipf6<M1Btlr>/Y PMID:22802641; Yipf6<M1Btlr>/Yipf6<M1Btlr> PMID:22802641
- Zfp148 (zinc finger protein 148): Zfp148<tm1Djl>/Zfp148<tm1Djl> PMID:16517939

Further genes annotated to more specific terms (3):
- Scgn (secretagogin, EF-hand calcium binding protein)
- St6galnac1 (ST6 (alpha-N-acetyl-neuraminyl-2,3-beta-galactosyl-1,3)-N-acetylgalactosaminide alpha-2,6-sialyltransferase 1)
- Zranb1 (zinc finger, RAN-binding domain containing 1)

Phenotype: increased susceptibility to induced colitis
increased severity or induction threshold of colitis upon treatment of an organism with intestinal inflammation agents such as dextran sodium sulfate (DSS)
Identifier: MP:0008537
Synonyms: decreased resistance to induced colitis
Parent terms: is a colitis; is a abnormal susceptibility to induced colitis
Child terms with annotated genes: increased susceptibility to colitis induced morbidity/mortality (18)
